CACNA2D4 IDG ionchannel ARCHS4 coexpression
Homo sapiens, Enrichr library ARCHS4 IDG Coexp

Set type: genes whose expression correlates most with the named gene across public RNA-seq samples
Resource: http://amp.pharm.mssm.edu/archs4

Genes (299):
MYO15B, CLEC11A, C19orf38, OGFR, GAK, TWF2, TOM1, CTSB, EFHD2, WAS, LRCH4, CTSS, TFEC, GPR84, SLC16A3, FMNL1, RUNX1, IFI30, PLEKHM2, NRROS, P2RY2, MS4A6A, HDAC10, EHBP1L1, PSAP,
RIN3, GRK2, TREM2, ITGB2, SLC15A3, LCP1, GNAI2, LILRB2, TNFSF13, ADCY7, MAPKAPK3, TRABD, SNX20, SPHK1, SH3BP2, LHFPL2, UNC93B1, TIFAB, HK3, C3AR1, SHKBP1, PTAFR, CYBA, SLC49A3, RAB7B,
DOT1L, NINJ1, LILRB4, LAPTM5, SRGN, ARAP1, SYK, LILRB1, RPS6KA1, FCGRT, PTPRE, ADAP2, TRPV2, KCNAB2, RFLNB, TNFRSF14, FAM78A, FGR, CCL23, GMIP, GOLGA8N, MAFB, TPP1, GPSM3, RASGRP2,
C1QA, SLAMF8, PLCB2, PLEKHO2, MGAT1, IL17RA, CD163, STK40, GFI1, SLC17A9, PPP1R18, ANKRD13D, ADAM8, SLC6A6, SLC36A1, AOAH, CAPG, NADSYN1, CLEC5A, EMILIN2, BTK, RAB44, VASP, RFX8, CTDSP1,
CREG1, LST1, HLX, MAPKAPK2, TCIRG1, SBNO2, LACC1, ITGAX, NCF4, CD84, PARVG, PIK3AP1, CTSZ, CD86, STXBP2, WDR81, RNASE1, MYO1G, NOD2, SIGLEC7, PIK3R5, TBXAS1, CNPY3, CD300C, DEF6,
CEBPA, ZMYND15, SPI1, PLXND1, FOSL2, RNASET2, TLR2, GNA15, SIGLEC1, EHD1, FCER1G, TTC7A, IFNGR2, NFKBIE, IL10RA, P2RX1, ENGASE, PPIF, KCNQ1, THEMIS2, PPP6R1, SIRPA, NCF2, EMP3, PRAM1,
ITGAM, FUCA1, STAB1, SIGLEC9, AIF1, ZYX, LGMN, CD4, LCP2, MS4A7, CCR1, RELB, KLF13, ENG, PRSS36, COL23A1, SQOR, GRAMD1A, INPP5D, CD14, FPR3, RGCC, TYMP, SLC43A2, SEMA6B,
PLA2G7, SERPINB8, TYROBP, MTND5P9, TNIP1, AP5B1, CXCL16, DENND3, SLC11A1, FUT4, MAP2K3, SYNE3, SLC43A3, CLCN7, OSCAR, CYTH4, PLAUR, HCK, UNC13D, MRTFA, ARMH1, KHNYN, EMB, ACP5, HCLS1,
LAIR1, GPX1, SH3BP1, MPEG1, GRAMD4, RNASE3, FERMT3, SUN2, KCNN4, CORO7, BCL3, CHST11, CTSD, NPL, CYBB, CARD9, PTPN6, PSTPIP1, TRPM2, PILRA, CMKLR1, SRC, KIAA0930, PPM1M, MYO1F,
C1QC, ABCD1, SAMHD1, TNFRSF1B, PRKCD, RNASE2, LYZ, GPR68, VSIG4, NR1H3, RELT, ARHGAP45, TGFB1, RNPEPL1, CSF1R, FES, CD68, CXCL3, RREB1, TYK2, LGALS9, MFSD1, MMP9, CH507-9B2.1, ZNF385A,
DOCK2, MCL1, KCNK13, DENND4B, ARHGEF2, IRF5, PLEK, NCKAP1L, FTL, RNASE6, DOK3, PLEKHO1, GOLGA8J, TALDO1, MACROH2A1, CFP, MYO9B, RAPGEF1, ADGRE2, SH2B3, CCR5, MICAL1, DPP7, CTDP1, ADPGK,
GAA, IRAK3, RP11-22B23.1, SEMA4A, SLC2A9, FBRS, VAV1, CEBPB, MEF2D, METRNL, GRB2, ARHGAP30, STX11, SLC8B1, C5AR1, CTSL, GRN, RHOG, ARRB2, LTK, LRRC25, MMP19, ARHGAP4, CD300LB
